E2F6 (E2F transcription factor 6)
Homo sapiens, ChEA3 tissue library, upper GI

Content: genes co-expressed with the factor in samples of this tissue

Co-expressed genes (300):
RPSAP66, UQCRFS1P2, RP11-512G4.1, DDX43P2, PCMTD1P7, RP11-296E7.1, RP11-131J4.12, PTCHD3P2, PSG11, OR52A1, SP9, AC017081.2, FOXB1, RP11-730B22.1, RAD51AP1P1, AP000436.4, RP11-498M14.1, RP11-564D11.3, KRT18P61, HNRNPCP8, ETNPPL, RIPPLY2, GAPDHP66, CYP11A1, C16orf82,
TMPRSS11F, TSHR, NOAZFP, RP11-321N4.5, ZNF419, STX19, RPS7P5, ADAD1, STYX, KIF17, RP11-424C20.2, CEACAM8, IL17D, ABHD16B, SMYD5, NDNF, CACNG3, AC016691.2, RP11-548K12.6, CDR2, SLC9A5, FAM180B, ERP27, ZNF14, SLC6A19,
LRRC37A7P, PCP4L1, CDNF, KRTAP4-16, C1QL1, CTC-484M2.1, DHX32, TRUB2, RP11-123C21.2, TERB1, FAM9A, PARS2, MAGEE1, MIS12, COMMD9, HERPUD2, RSPH14, MTND2P12, SPMIP4, PPIAL4A, RP3-347M6.1, XAGE5, RPS20P24, M6PR, RP11-306I1.1,
RP11-241F15.10, CFAP144P1, FAM153A, RPL34P27, AC012671.2, GAS2L2, PLCH1, AFG1L, DPM2, RP11-420H19.3, BCORL1, RP11-404O13.4, POTEB3, ZFYVE21, PAK1, MAGEL2, ST3GAL5, MRGBP, ERLIN2, BCKDHB, C19orf25, LRCH1, ARFIP1, TMED8, RDH5,
ROPN1B, WNT2, VWA5A, POLRMT, IRS1, AMACR, CRYBB3, MEAK7, UGT1A1, DHFR2, PIWIL2, RPS4XP23, FBXO7, RRP7A, MEGF6, MRS2, ATP8A2P3, HDAC10, IFIT2, CH17-39B16.1, TMEM270, RP11-618I10.1, KLHL5, PGAM5, RNF25,
AMDHD1, RP11-467I20.3, CTXN1, UBE2I, FAM238B, CRLS1, SHLD3, BTG3P1, XX-CR54.1, KLHL32, GPR18, CCDC160, AP000275.65, VAX1, ELP5, SORBS3, RP3-455J7.3, ATP5F1AP10, CEP85L, SPICE1, FBXO17, APRT, PACC1, RAB6C, SLC1A4,
CCDC110, CERT1, RP11-10F11.4, ATP6AP1, AGMO, SAXO6, RP11-163O19.16, PCBP4, GNAL, VCPIP1, SPIRE1, C2CD2L, C8orf48, SHTN1, PHYKPL, RPS10P20, CHN2, FLYWCH1, ZMIZ2, FCRL1, PRSS54, PIGU, FOXH1, IGIP, DCAF4L1,
ACTR6, STX18, FXN, IGF2BP1, FRMD3, MBD4, BCAM, ENDOD1, H4C12, CRYM, SUSD5, AC010677.5, ZNF764, ZSCAN18, RPL18AP3, TRABD, ADM2, RNF170, RP11-92K2.2, NUMB, EEF1A1P22, NSA2, OPCML, OSBPL1A, HNRNPR,
LRWD1, LAMB4, IL23R, YTHDF2, LNP1, C16orf86, PLEKHG3, CDPF1, RP11-213G2.3, CYP27A1, ZNF620, DHRS2, PRKAR2B, FTH1P8, CICP27, GOLGB1, RP11-313J2.1, ANGEL2, AC104306.1, WWOX, RINT1, AC018463.5, EIF2S2, CTR9, CCDC200,
ABCG2, RBM41, LIMA1, ZNF497, TRIM61, PRRG1, IL11, FAM120B, FTSJ3, RAD51, RALGPS2, ST6GALNAC5, LARP4, ILDR1, DYNLT4, GPHRA, TNFRSF25, AC018892.9, FAAP20, ACP1, CEP120, PDSS2, RNF121, RP11-371A22.1, SDHAF2,
KIFC3, WNT5B, ZNF670, MED22, BLOC1S3, DBF4B, PCDHGB9P, MRPL37, SYK, HS1BP3, ALG10, ALG13, PEPD, TMCC1, INGX, ZNF782, EXD2, AC016727.3, NPC1, ARHGAP30, RPS20P14, ECPAS, ECI2, C8orf33, DNAJC25-GNG10,
RP11-475C16.1, PRKRA, DNAJB14, POTEH, ZNF138, ZXDC, P2RY1, SNX1, GDNF, RP11-386I23.1, MTFR1, IVD, EIF5AL1, SSX13P, AHSA1, CACNA2D3, AC159540.14, SLC19A3, ABRA, SIPA1L1, RNF103-CHMP3, ANAPC4, ZCRB1, ZSCAN5A, C1QTNF9B
